# premature ejaculation

Organism: Xenopus tropicalis
Source: Alliance of Genome Resources disease annotations
Evidence codes: IEA electronic annotation

The emission of SEMEN and seminal fluid during the act of preparation for sexual intercourse, i.e. before there is penetration, or shortly after penetration.

Associated genes (2):
- bdnf (brain-derived neurotrophic factor): marker via orthology, IEA based on Bdnf (Rno)
- tph2 (tryptophan hydroxylase 2): marker via orthology, IEA based on Tph2 (Rno)

Identifier: DOID:13709
Synonyms: Ejaculatio Praecox; Premature Ejaculations
Parent terms: is a psychosexual disorder; is a sexual dysfunction
